Relations of Homo sapiens DOP1A in MSigDB transcription factor motif sets, through Pathway Commons

DOP1A has its expression controlled by IL10; LEF1; MEIS1; MYC; SP1; SPI1; TCF3; TGIF1.